Organism: Homo sapiens
Source: Enrichr library BioPlex 2017
Set type: proteins that physically interact with the named protein or belong to its complex
Resource: http://bioplex.hms.harvard.edu/

Genes (11):
BBX CDKN2AIP DHX57 LENG8 MTMR4 PDCD11 PIP5K1A RPL26L1 THAP11 TRMT1L YTHDC2

Gene set: ZNF323
